Organism: Candida albicans SC5314
Source: Gene Ontology annotations
Aspect: molecular function
Evidence codes: IDA direct assay

Genes annotated directly (2):
- CSE4: enables, IDA PMID:15272074
- MIF2 (Mif2p): enables, IDA PMID:15272074

Shown not to apply (1):
- CBF1 (Cbf1p): enables, IDA PMID:20231876

GO term: centromeric DNA binding
Binding to a centromere, a region of chromosome where the spindle fibers attach during mitosis and meiosis.
Identifier: GO:0019237
Synonyms: centromere binding
Parent terms: is a sequence-specific double-stranded DNA binding
